Disease: hereditary spastic paraplegia 44
Species: Homo sapiens
Database: Rat Genome Database disease ontology annotations
Description: A hereditary spastic paraplegia that has material basis in mutation in the GJC2 gene on chromosome 1q42.
Identifier: DOID:0110796
Synonyms: autosomal recessive spastic paraplegia 44; spastic paraplegia 44; SPG44
Parent terms: is a autosomal recessive disease; is a hereditary spastic paraplegia
Evidence codes: EXP inferred from experiment; IAGP association of genotype and phenotype

Genes annotated directly (1):
- GJC2 (gap junction protein gamma 2): EXP from CTD; IAGP from ClinVar; IAGP from OMIM; 3 more
